# flavin adenine dinucleotide binding

Organism: Sus scrofa
Source: Gene Ontology annotations
Aspect: molecular function
Evidence codes: IBA biological aspect of ancestor; IDA direct assay; IEA electronic annotation; ISS sequence or structural similarity

Binding to FAD, flavin-adenine dinucleotide, the coenzyme or the prosthetic group of various flavoprotein oxidoreductase enzymes, in either the oxidized form, FAD, or the reduced form, FADH2.

Genes annotated directly (6):
- ACOXL (acyl-CoA oxidase like): enables, IBA
- CYB5R3 (cytochrome b5 reductase 3): enables, IDA PMID:7890048
- DPYD (dihydropyrimidine dehydrogenase): enables, IDA PMID:11988088
- ETFDH (electron transfer flavoprotein dehydrogenase): enables, IDA PMID:17050691
- GFER (growth factor, augmenter of liver regeneration): enables, IBA
- GULO (gulonolactone (L-) oxidase): enables, IEA; ISS

Genes annotated directly: enables, IBA; IEA (5):
- NDOR1 (NADPH dependent diflavin oxidoreductase 1)
- MTRR (5-methyltetrahydrofolate-homocysteine methyltransferase reductase)
- AIFM2 (AIF family member 2)
- POR (cytochrome p450 oxidoreductase)
- FOXRED2 (FAD dependent oxidoreductase domain containing 2)

Genes annotated directly: enables, IEA (40):
- ACADSB (acyl-CoA dehydrogenase short/branched chain)
- ACADVL (acyl-CoA dehydrogenase very long chain)
- ETFA (electron transfer flavoprotein subunit alpha)
- ACADM (acyl-CoA dehydrogenase medium chain)
- D2HGDH (D-2-hydroxyglutarate dehydrogenase)
- XDH (xanthine dehydrogenase)
- LOC100515508
- SQLE (squalene epoxidase)
- AOX4 (aldehyde oxidase 4)
- KDM1B (lysine demethylase 1B)
- ACAD10 (acyl-CoA dehydrogenase family member 10)
- MTHFR (methylenetetrahydrofolate reductase)
- PIPOX (pipecolic acid and sarcosine oxidase)
- FMO2 (flavin containing dimethylaniline monoxygenase 2)
- SDHA (succinate dehydrogenase complex flavoprotein subunit A)
- DUS4L (dihydrouridine synthase 4 like)
- DUS2 (dihydrouridine synthase 2)
- ACADS (acyl-CoA dehydrogenase short chain)
- FMO5 (flavin containing dimethylaniline monoxygenase 5)
- AGPS (alkylglycerone phosphate synthase)
- FMO4 (flavin containing dimethylaniline monoxygenase 4)
- FMO3 (flavin containing dimethylaniline monoxygenase 3)
- TXNRD3 (thioredoxin reductase 3)
- IVD (isovaleryl-CoA dehydrogenase)
- CYBB (cytochrome b-245 beta chain)
- MTO1 (mitochondrial tRNA translation optimization 1)
- ACAD8 (acyl-CoA dehydrogenase family member 8)
- FMO1 (flavin containing dimethylaniline monoxygenase 1)
- I3LIW4
- DHCR24 (24-dehydrocholesterol reductase)
- CHDH (choline dehydrogenase)
- COQ6 (coenzyme Q6, monooxygenase)
- LOC100151788 (flavin-containing monooxygenase 5-like)
- KMO (kynurenine 3-monooxygenase)
- ACAD11 (acyl-CoA dehydrogenase family member 11)
- AOX2 (aldehyde oxidase 2)
- AOX1 (aldehyde oxidase 1)
- DUS3L (dihydrouridine synthase 3 like)
- ACAD9 (acyl-CoA dehydrogenase family member 9)
- DUS1L (dihydrouridine synthase 1 like)

Genes annotated directly: enables, IEA; IBA (13):
ACADL, ACOX1, ACOX2, DLD, GCDH, GSR, KDM1A, LDHD, NOS1, NOS2, NOS3, TXNRD1, TXNRD2

Further genes annotated to more specific terms (17):
ACOX3 AIFM1 CRY1 CRY2 CYB5R1 DAO DDO DUOX1 ERO1A ERO1B MICAL1 MICAL3 MMACHC PCYOX1 PRODH2 SQOR STEAP4

Identifier: GO:0050660
Synonyms: FAD or FADH2 binding; flavine-adenine dinucleotide binding
Parent terms: is a nucleotide binding; is a anion binding
Child terms with annotated genes: FAD binding (37)
